ribonucleoside monophosphate metabolic process
Homo sapiens, Harmonizome dataset GO Biological Process Annotations 2015

The chemical reactions and pathways involving a ribonucleoside monophosphate, a compound consisting of a nucleobase linked to a ribose sugar esterified with phosphate on the sugar. (Gene Ontology, GO_0009161)

Link: http://amigo.geneontology.org/amigo/term/GO:0009161
Set type: biological process

Genes (101):
- ADA (adenosine deaminase)
- ADCYAP1 (adenylate cyclase activating polypeptide 1)
- ADK (adenosine kinase)
- ADSL (adenylosuccinate lyase)
- ADSS1 (adenylosuccinate synthase 1)
- ADSS2 (adenylosuccinate synthase 2)
- AK1 (adenylate kinase 1)
- AK2 (adenylate kinase 2)
- AK3 (adenylate kinase 3)
- AK5 (adenylate kinase 5)
- AK9 (adenylate kinase 9)
- ALDOA (aldolase, fructose-bisphosphate A)
- AMPD1 (adenosine monophosphate deaminase 1)
- AMPD2 (adenosine monophosphate deaminase 2)
- AMPD3 (adenosine monophosphate deaminase 3)
- APRT (adenine phosphoribosyltransferase)
- ATIC (5-aminoimidazole-4-carboxamide ribonucleotide formyltransferase/IMP cyclohydrolase)
- ATP5F1A (ATP synthase F1 subunit alpha)
- ATP5F1B (ATP synthase F1 subunit beta)
- ATP5F1C (ATP synthase F1 subunit gamma)
- ATP5F1D (ATP synthase F1 subunit delta)
- ATP5F1E (ATP synthase F1 subunit epsilon)
- ATP5MC1 (ATP synthase membrane subunit c locus 1)
- ATP5MC2 (ATP synthase membrane subunit c locus 2)
- ATP5MC3 (ATP synthase membrane subunit c locus 3)
- ATP5ME (ATP synthase membrane subunit e)
- ATP5MF (ATP synthase membrane subunit f)
- ATP5MG (ATP synthase membrane subunit g)
- ATP5MGL (ATP synthase membrane subunit g like)
- ATP5PB (ATP synthase peripheral stalk-membrane subunit b)
- ATP5PD (ATP synthase peripheral stalk subunit d)
- ATP5PF (ATP synthase peripheral stalk subunit F6)
- ATP5PO (ATP synthase peripheral stalk subunit OSCP)
- ATP6V0A1 (ATPase H+ transporting V0 subunit a1)
- ATP6V0A2 (ATPase H+ transporting V0 subunit a2)
- ATP6V0A4 (ATPase H+ transporting V0 subunit a4)
- ATP6V1A (ATPase H+ transporting V1 subunit A)
- ATP6V1B1 (ATPase H+ transporting V1 subunit B1)
- ATP6V1B2 (ATPase H+ transporting V1 subunit B2)
- ATP7A (ATPase copper transporting alpha)
- BAD (BCL2 associated agonist of cell death)
- CAD (carbamoyl-phosphate synthetase 2, aspartate transcarbamylase, and dihydroorotase)
- CHCHD10 (coiled-coil-helix-coiled-coil-helix domain containing 10)
- CMPK1 (cytidine/uridine monophosphate kinase 1)
- CTNS (cystinosin, lysosomal cystine transporter)
- DHODH (dihydroorotate dehydrogenase (quinone))
- DMAC2L (distal membrane arm assembly component 2 like)
- DPYD (dihydropyrimidine dehydrogenase)
- ENTPD5 (ectonucleoside triphosphate diphosphohydrolase 5)
- FIGNL1 (fidgetin like 1)
- FXN (frataxin)
- GART (phosphoribosylglycinamide formyltransferase, phosphoribosylglycinamide synthetase, phosphoribosylaminoimidazole synthetase)
- GMPR2 (guanosine monophosphate reductase 2)
- GMPS (guanosine monophosphate synthase)
- GUK1 (guanylate kinase 1)
- HPRT1 (hypoxanthine phosphoribosyltransferase 1)
- IMPDH1 (inosine monophosphate dehydrogenase 1)
- IMPDH2 (inosine monophosphate dehydrogenase 2)
- LDHC (lactate dehydrogenase C)
- MSH2 (mutS homolog 2)
- MT-ATP6 (mitochondrially encoded ATP synthase 6)
- MT-ATP8 (mitochondrially encoded ATP synthase 8)
- MT-CO1 (mitochondrially encoded cytochrome c oxidase I)
- NADK (NAD kinase)
- NDUFS1 (NADH:ubiquinone oxidoreductase core subunit S1)
- NIPSNAP2 (nipsnap homolog 2)
- NSF (N-ethylmaleimide sensitive factor, vesicle fusing ATPase)
- NT5C2 (5'-nucleotidase, cytosolic II)
- NT5E (5'-nucleotidase ecto)
- NUDT9 (nudix hydrolase 9)
- PAICS (phosphoribosylaminoimidazole carboxylase and phosphoribosylaminoimidazolesuccinocarboxamide synthase)
- PDE6A (phosphodiesterase 6A)
- PDE6B (phosphodiesterase 6B)
- PFAS (phosphoribosylformylglycinamidine synthase)
- PKLR (pyruvate kinase L/R)
- PPAT (phosphoribosyl pyrophosphate amidotransferase)
- PRKAG2 (protein kinase AMP-activated non-catalytic subunit gamma 2)
- PRPS1 (phosphoribosyl pyrophosphate synthetase 1)
- PRPS1L1 (phosphoribosyl pyrophosphate synthetase 1 like 1)
- PRPS2 (phosphoribosyl pyrophosphate synthetase 2)
- PRTFDC1 (phosphoribosyl transferase domain containing 1)
- RFK (riboflavin kinase)
- SLC25A13 (solute carrier family 25 member 13)
- SLC25A25 (solute carrier family 25 member 25)
- STOML2 (stomatin like 2)
- SURF1 (SURF1 cytochrome c oxidase assembly factor)
- TCIRG1 (T cell immune regulator 1, ATPase H+ transporting V0 subunit a3)
- TEFM (transcription elongation factor, mitochondrial)
- TGFB1 (transforming growth factor beta 1)
- UCK1 (uridine-cytidine kinase 1)
- UCK2 (uridine-cytidine kinase 2)
- UCKL1 (uridine-cytidine kinase 1 like 1)
- UMPS (uridine monophosphate synthetase)
- UPP1 (uridine phosphorylase 1)
- UPP2 (uridine phosphorylase 2)
- UPRT (uracil phosphoribosyltransferase homolog)
- UQCRB (ubiquinol-cytochrome c reductase binding protein)
- UQCRC1 (ubiquinol-cytochrome c reductase core protein 1)
- UQCRC2 (ubiquinol-cytochrome c reductase core protein 2)
- UQCRH (ubiquinol-cytochrome c reductase hinge protein)
- VPS9D1 (VPS9 domain containing 1)
